Organism: Homo sapiens
Source: Enrichr library GWAS Catalog 2025
Set type: genes mapped to variants associated with a trait
Resource: https://www.ebi.ac.uk/gwas

Genes (10):
ABO ADGRL2 CARD10 EPB41L4B SCARA5 STAB2 STXBP5 TSPAN9 UFM1 VWF

Gene set: LOW VWF LEVELS
